# pml body

Organism: Homo sapiens
Source: Harmonizome dataset COMPARTMENTS Curated Protein Localization Evidence Scores
Set type: cellular component
Association: protein-cellular component associations by integrating evidence from manual literature curation
Measurement: association by literature curation

A class of nuclear body; they react against SP100 auto-antibodies (PML, promyelocytic leukemia); cells typically contain 10-30 PML bodies per nucleus; alterations in the localization of PML bodies occurs after viral infection. (Gene Ontology, GO_0016605)

Genes (83):
USP7 ELF4 IKBKE PPARGC1A TRIM16 MAGEA2 ISG20 TERT SQSTM1 LRCH4 PML CIITA RNF4 UBE2I DAXX SP3 RAD51 ATR NSMCE2 UBN1 SATB1 ZMYM2 BLM KAT6A MAPK7
SMC6 SMC5 CHEK2 RFWD3 TOP3A CDK9 SUMO2 SUMO1 ZBTB16 PTEN TP53INP2 ASXL2 SKI ATRX CASP8AP2 RB1 DAPK3 CHFR MAGEA2B SKIL NBN TOPBP1 HIRA RDM1 TRIM8
RPAIN TDP2 MKNK2 PATL1 SPTBN4 RPA1 RPA2 MORC3 KLHL20 TOPORS NFE2 TP53 PIAS2 ANKRD2 SP100 WDFY3 HIPK2 TP53INP1 EIF3E TENM2 MLIP N4BP1 PARK7 SIRT1 HIPK1
MTOR MAX TDG PIAS1 RNF6 NR2C1 HIPK3 SENP2
